Organism: Homo sapiens
Source: Harmonizome dataset CCLE Cell Line Gene Mutation Profiles
Set type: cell line
Association: gene-cell line associations by mutation of gene in cell line
Measurement: gene mutation by hybrid capture sequencing

Genes (88):
- PGR (progesterone receptor)
- SLC22A15 (solute carrier family 22 member 15)
- BCR (BCR activator of RhoGEF and GTPase)
- ABL2 (ABL proto-oncogene 2, non-receptor tyrosine kinase)
- EPHA6 (EPH receptor A6)
- ACACB (acetyl-CoA carboxylase beta)
- KLK7 (kallikrein related peptidase 7)
- HNF1A (HNF1 homeobox A)
- TEC (tec protein tyrosine kinase)
- MAP3K1 (mitogen-activated protein kinase kinase kinase 1)
- FANCM (FA complementation group M)
- DIP2C (DIP2 acetate--CoA ligase C (putative))
- PREX2 (phosphatidylinositol-3,4,5-trisphosphate dependent Rac exchange factor 2)
- PIK3R2 (phosphoinositide-3-kinase regulatory subunit 2)
- CDK17 (cyclin dependent kinase 17)
- NEK3 (NIMA related kinase 3)
- NFIA (nuclear factor I A)
- TRIM33 (tripartite motif containing 33)
- ADAM28 (ADAM metallopeptidase domain 28)
- RPS6KC1 (ribosomal protein S6 kinase C1)
- NCOA3 (nuclear receptor coactivator 3)
- SRMS (src-related kinase lacking C-terminal regulatory tyrosine and N-terminal myristylation sites)
- RHPN2 (rhophilin Rho GTPase binding protein 2)
- MLLT6 (MLLT6, PHD finger containing)
- NACA (nascent polypeptide associated complex subunit alpha)
- POU5F1B (POU class 5 homeobox 1B)
- AKAP9 (A-kinase anchoring protein 9)
- CACNA1F (calcium voltage-gated channel subunit alpha1 F)
- FN1 (fibronectin 1)
- CARD10 (caspase recruitment domain family member 10)
- RBBP8 (RB binding protein 8, endonuclease)
- MAP3K13 (mitogen-activated protein kinase kinase kinase 13)
- CXCR2 (C-X-C motif chemokine receptor 2)
- NR1H2 (nuclear receptor subfamily 1 group H member 2)
- ATP10A (ATPase phospholipid transporting 10A (putative))
- TTN (titin)
- NPR1 (natriuretic peptide receptor 1)
- GRIA3 (glutamate ionotropic receptor AMPA type subunit 3)
- LRRK1 (leucine rich repeat kinase 1)
- ILK (integrin linked kinase)
- ADCK1 (aarF domain containing kinase 1)
- ADAM29 (ADAM metallopeptidase domain 29)
- LIF (LIF interleukin 6 family cytokine)
- TGFBR2 (transforming growth factor beta receptor 2)
- STK31 (serine/threonine kinase 31)
- CLTCL1 (clathrin heavy chain like 1)
- FLI1 (Fli-1 proto-oncogene, ETS transcription factor)
- RECQL4 (RecQ like helicase 4)
- CHD1 (chromodomain helicase DNA binding protein 1)
- PMS1 (PMS1 homolog 1, mismatch repair system component)
- MET (MET proto-oncogene, receptor tyrosine kinase)
- FGFR3 (fibroblast growth factor receptor 3)
- ADAM17 (ADAM metallopeptidase domain 17)
- TRPS1 (transcriptional repressor GATA binding 1)
- FBN1 (fibrillin 1)
- ALPK2 (alpha kinase 2)
- TRPM8 (transient receptor potential cation channel subfamily M member 8)
- RPS6KB1 (ribosomal protein S6 kinase B1)
- MAP3K14 (mitogen-activated protein kinase kinase kinase 14)
- AAK1 (AP2 associated kinase 1)
- NOTCH1 (notch receptor 1)
- GUCY2C (guanylate cyclase 2C)
- NCAM1 (neural cell adhesion molecule 1)
- MAPK14 (mitogen-activated protein kinase 14)
- TNRC6B (trinucleotide repeat containing adaptor 6B)
- TP53 (tumor protein p53)
- CACNB2 (calcium voltage-gated channel auxiliary subunit beta 2)
- ETV1 (ETS variant transcription factor 1)
- CHEK1 (checkpoint kinase 1)
- NF1 (neurofibromin 1)
- CHUK (component of inhibitor of nuclear factor kappa B kinase complex)
- MAF (MAF bZIP transcription factor)
- SPTAN1 (spectrin alpha, non-erythrocytic 1)
- RAPGEF2 (Rap guanine nucleotide exchange factor 2)
- BTG1 (BTG anti-proliferation factor 1)
- CEP43 (centrosomal protein 43)
- ADGRG4 (adhesion G protein-coupled receptor G4)
- PDK4 (pyruvate dehydrogenase kinase 4)
- VEGFC (vascular endothelial growth factor C)
- TMEM123 (transmembrane protein 123)
- TGFB2 (transforming growth factor beta 2)
- TEX14 (testis expressed 14, intercellular bridge forming factor)
- CDKL3 (cyclin dependent kinase like 3)
- KRAS (KRas proto-oncogene, GTPase)
- MYLK (myosin light chain kinase)
- TP63 (tumor protein p63)
- HIF1A (hypoxia inducible factor 1 subunit alpha)
- TERT (telomerase reverse transcriptase)

Set: PANC1005
disease: adenocarcinoma; same patient as PL45 (Cell Line Ontology, CLO_0008380)
